Tumor cells, Breast
Homo sapiens, singleCellBase

Subtypes: Proliferating tumor cells
Papers: Stromal cell diversity associated with immune evasion in Human triple-negative breast cancer | Stimulation of Oncogene-Specific Tumor-Infiltrating T Cells through Combined Vaccine and aPD-1 Enable Sustained Antitumor Responses against Established HER2 Breast Cancer
Tissue: Breast

Markers, PMID 32790115 (1):
MKI67

Markers, PMID 32732224 (1):
- ERBB2 (erb-b2 receptor tyrosine kinase 2)
